Organism: Homo sapiens
Source: DisGeNET, curated associations
Class: Disease or Syndrome

Associated genes (12):
- JAK2 (Janus kinase 2): score 0.80; CTD, ORPHANET; 10 papers
- CALR (calreticulin): score 0.60; CTD, ORPHANET; 2 papers
- SH2B3 (SH2B adaptor protein 3): score 0.52; CTD, ORPHANET; 2 papers
- MPL (MPL proto-oncogene, thrombopoietin receptor): score 0.50; ORPHANET; 0 papers
- THPO (thrombopoietin): score 0.40; CTD; 0 papers
- IFNA2 (interferon alpha 2): score 0.36; CTD; 1 papers
- TET2 (tet methylcytosine dioxygenase 2): score 0.36; ORPHANET; 2 papers
- TP53 (tumor protein p53): score 0.33; ORPHANET; 3 papers
- TGFB1 (transforming growth factor beta 1): score 0.32; CTD; 1 papers
- FGF2 (fibroblast growth factor 2): score 0.30; CTD; 1 papers
- PDGFA (platelet derived growth factor subunit A): score 0.30; CTD; 1 papers
- PDGFB (platelet derived growth factor subunit B): score 0.30; CTD; 1 papers

Disease: Thrombocythemia, Essential
UMLS: C0040028
